DNMBP (Homo sapiens): relations recorded in curated interaction databases

DNMBP interacts with ABI1 (IntAct) [PMID 17101133]; ABI2 (IntAct) [PMID 17101133]; ABI3 (IntAct) [PMID 17101133]; ACTA1 (BioGRID/HPRD) [PMID 14506234]; AFDN (BioGRID) [PMID 34079125]; AGPS (BioGRID) [PMID 34079125]; AHCY (IntAct) [PMID 28877994]; AMOT (BioGRID) [PMID 34079125]; ARHGAP17 (IntAct/BioGRID) [PMID 18654987]; ATG16L1 (BioGRID) [PMID 37689310]; B4GALT2 (BioGRID) [PMID 33961781]; BAIAP2 (IntAct) [PMID 11696321]; BICD1 (BioGRID) [PMID 28718761]; BICD2 (BioGRID) [PMID 28718761]; BIN3 (IntAct/BioGRID) [PMID 18654987, 26186194, 32203420, 33961781, 35271311]; BUB1B (IntAct/BioGRID) [PMID 18654987]; C10orf88 (BioGRID) [PMID 33961781]; CAMK2D (IntAct) [PMID 29426014]; CAPZB (BioGRID) [PMID 35271311]; CDC42 (BioGRID) [PMID 31478661, 31871319, 32203420]; CHUK (IntAct) [PMID 20855622]; CIAO2A (BioGRID) [PMID 33961781]; CLTA (BioGRID) [PMID 34079125]; CLTB (BioGRID) [PMID 34079125]; CNN1 (BioGRID) [PMID 10220577].
DNMBP interacts with CRYBB3 (BioGRID) [PMID 33961781]; CTTN (IntAct) [PMID 28877994]; CYFIP2 (BioGRID/HPRD) [PMID 14506234]; DBN1 (BioGRID/HPRD) [PMID 14506234]; DHFR (BioGRID) [PMID 33961781]; DNM1 (BioGRID/HPRD) [PMID 14506234]; DNM2 (IntAct/BioGRID) [PMID 32203420, 33961781]; DNM3 (IntAct/BioGRID) [PMID 26186194, 28514442, 32203420, 33961781]; EEF1AKMT3 (BioGRID) [PMID 33961781]; ENAH (BioGRID/HPRD) [PMID 14506234]; ESR1 (IntAct/BioGRID) [PMID 31527615]; ETNK2 (BioGRID) [PMID 33961781]; EVL (BioGRID) [PMID 14506234]; FASLG (IntAct/BioGRID) [PMID 19807924]; FBF1 (IntAct/BioGRID) [PMID 26638075]; FOSL1 (BioGRID) [PMID 33961781]; GBF1 (BioGRID) [PMID 31519766]; GOLGA1 (BioGRID) [PMID 34079125]; GTSE1 (IntAct/BioGRID) [PMID 26496610]; HOOK1 (BioGRID) [PMID 28718761]; HSPA1A (HPRD) [PMID 14506234]; HSPA1B (HPRD) [PMID 14506234]; HSPA4 (BioGRID) [PMID 14506234]; IKBKB (IntAct) [PMID 20855622]; KHDRBS1 (BioGRID) [PMID 22745667].
DNMBP interacts with KRT19 (BioGRID) [PMID 34079125]; KRT8 (BioGRID) [PMID 34079125]; LSM12 (IntAct/BioGRID) [PMID 32203420]; LZTS2 (BioGRID) [PMID 29395067]; MAD2L1BP (BioGRID) [PMID 33961781]; MAD2L2 (BioGRID) [PMID 30022168]; MAP7D1 (IntAct/BioGRID) [PMID 32203420]; MAPRE1 (BioGRID) [PMID 34079125]; MAPRE3 (BioGRID) [PMID 34079125]; MEX3B (BioGRID) [PMID 29395067]; MKI67 (IntAct/BioGRID) [PMID 26949251]; NAPA (IntAct) [PMID 28877994]; NAPG (IntAct) [PMID 28877994]; NCKAP1 (BioGRID/HPRD) [PMID 14506234]; NINL (IntAct/BioGRID) [PMID 26638075]; NPHP1 (IntAct/BioGRID) [PMID 26638075]; P4HB (IntAct/BioGRID) [PMID 32203420]; PARD3 (BioGRID) [PMID 34079125]; PDZD11 (IntAct/BioGRID) [PMID 32203420]; PFN1 (BioGRID) [PMID 34079125]; PHGDH (IntAct) [PMID 28877994]; PKHD1 (BioGRID) [PMID 34079125]; PLEKHA7 (IntAct/BioGRID) [PMID 28877994, 32203420]; PLEKHG7 (BioGRID) [PMID 33961781]; PPARD (BioGRID) [PMID 33961781].
DNMBP interacts with PPIP5K2 (IntAct/BioGRID) [PMID 32203420]; PRKN (BioGRID) [PMID 35256949]; PRSS21 (HPRD) [PMID 14506234]; PTPN23 (BioGRID) [PMID 34761192]; PXN (BioGRID) [PMID 34079125]; RAC1 (BioGRID) [PMID 32203420]; RAC3 (BioGRID) [PMID 31871319]; RAPH1 (HPRD) [PMID 14506234]; RASGRF2 (IntAct/BioGRID) [PMID 32203420]; RHOG (BioGRID) [PMID 31871319]; RIN3 (IntAct/BioGRID) [PMID 32552912]; RNF43 (BioGRID) [PMID 34702444]; RPN1 (IntAct) [PMID 28877994]; RPRD1B (IntAct) [PMID 28877994]; RPSA (IntAct) [PMID 28877994]; RRBP1 (IntAct) [PMID 28877994]; RSPRY1 (IntAct) [PMID 28877994]; SAFB (IntAct) [PMID 28877994]; SDC4 (IntAct) [PMID 28877994]; SEC13 (IntAct) [PMID 28877994]; SEC23A (IntAct) [PMID 28877994]; SEC23B (IntAct) [PMID 28877994]; SEC24C (IntAct) [PMID 28877994]; SEH1L (IntAct) [PMID 28877994]; SEMA7A (IntAct) [PMID 28877994].
DNMBP interacts with SEPHS1 (IntAct) [PMID 28877994]; SEPTIN10 (BioGRID) [PMID 34079125]; SEPTIN2 (IntAct) [PMID 28877994]; SEPTIN7 (IntAct) [PMID 28877994]; SERPINH1 (IntAct) [PMID 28877994]; SET (IntAct) [PMID 28877994]; SETD1A (IntAct) [PMID 28877994]; SF1 (IntAct) [PMID 28877994]; SFN (IntAct/BioGRID) [PMID 36931259]; SFPQ (IntAct) [PMID 28877994]; SGF29 (IntAct) [PMID 28877994]; SGTA (IntAct) [PMID 28877994]; SH3GL1 (IntAct) [PMID 28877994]; SH3KBP1 (IntAct/BioGRID) [PMID 28877994, 31980649]; SHKBP1 (IntAct) [PMID 28877994]; SIPA1L3 (IntAct) [PMID 28877994]; SLBP (IntAct) [PMID 28877994]; SMAD4 (BioGRID) [PMID 31932471]; SMN1 (IntAct) [PMID 28877994]; SMN2 (IntAct) [PMID 28877994]; SMTN (IntAct) [PMID 28877994]; SNRNP70 (IntAct) [PMID 28877994]; SNW1 (IntAct) [PMID 28877994]; SNX33 (BioGRID) [PMID 33961781]; SNX9 (IntAct/BioGRID) [PMID 28877994, 32203420].
DNMBP interacts with SORBS1 (IntAct) [PMID 28877994]; SORBS2 (IntAct) [PMID 28877994]; SPINT1 (IntAct) [PMID 28877994]; SPTAN1 (IntAct) [PMID 28877994]; SPTBN1 (IntAct) [PMID 28877994]; SQSTM1 (IntAct) [PMID 28877994]; SRC (IntAct) [PMID 28877994]; SRRM2 (IntAct) [PMID 28877994]; SRRT (IntAct) [PMID 28877994]; SSR1 (IntAct) [PMID 28877994]; STAU1 (BioGRID) [PMID 36232890]; STOML2 (IntAct) [PMID 28877994]; STON2 (IntAct) [PMID 28877994]; SULT1C4 (BioGRID) [PMID 33961781]; SURF6 (BioGRID) [PMID 33961781]; TJP1 (BioGRID) [PMID 34079125]; TJP2 (BioGRID) [PMID 34079125]; TNRC6B (BioGRID) [PMID 29395067]; TOP3B (BioGRID) [PMID 35748872]; TRIM67 (BioGRID) [PMID 36215168]; TUBA1A (BioGRID) [PMID 14506234]; TUBG1 (BioGRID) [PMID 22863883]; TULP3 (BioGRID) [PMID 33187986]; UBC (IntAct) [PMID 26496610]; UBXN6 (BioGRID) [PMID 33961781].
DNMBP interacts with VASP (BioGRID) [PMID 14506234, 34079125]; VCL (BioGRID) [PMID 34079125]; VIM (BioGRID) [PMID 34079125]; VIRMA (BioGRID) [PMID 29507755]; VPS33B (BioGRID) [PMID 29778605]; WASF1 (BioGRID/HPRD) [PMID 14506234]; WASL (IntAct/DIP/BioGRID/HPRD) [PMID 14506234, 24332715]; WIPF2 (BioGRID/HPRD) [PMID 14506234]; WIPF3 (BioGRID) [PMID 14506234]; XRCC5 (BioGRID) [PMID 22863883]; YWHAB (IntAct/BioGRID) [PMID 36931259]; YWHAE (IntAct/BioGRID) [PMID 36931259]; YWHAG (IntAct/BioGRID) [PMID 36931259]; YWHAH (IntAct/BioGRID) [PMID 36931259]; YWHAQ (IntAct/BioGRID) [PMID 36931259]; YWHAZ (BioGRID) [PMID 36931259]; ZYX (IntAct) [PMID 10801818].